Set: PMC7753217 F2
Species: Homo sapiens
Database: Enrichr library PFOCR Pathways 2023
Study: PMC7753217
Set type: genes read from a pathway figure of a published paper
Resource: https://pfocr.wikipathways.org/

Genes (12):
STAT3, IKZF1, MTOR, MAK, SMAD2, SMAD4, PDK1, STAT1, STAT2, SMAD3, KLF4, IFITM3
